Microcebus jollyae: curated Gene Ontology annotations
Source: UniProt-GOA
Evidence codes: ISS sequence or structural similarity

NADH dehydrogenase (ubiquinone) activity (molecular function, GO:0008137)
- MT-ND4L (NADH-ubiquinone oxidoreductase chain 4L): enables, ISS

mitochondrial inner membrane (cellular component, GO:0005743)
- MT-ND4L: located in, ISS

respiratory chain complex I (cellular component, GO:0045271)
- MT-ND4L: part of, ISS
